Organism: Homo sapiens
Source: Gene Ontology annotations
Aspect: biological process
Evidence codes: IDA direct assay; IEA electronic annotation; ISS sequence or structural similarity

Genes annotated directly (4):
- ADAMTS13 (ADAM metallopeptidase with thrombospondin type 1 motif 13): involved in, IEA
- CCL11 (C-C motif chemokine ligand 11): involved in, IEA
- CITED1 (Cbp/p300 interacting transactivator with ED-rich tail 1): involved in, ISS; IEA
- JAK3 (Janus kinase 3): involved in, IDA PMID:7538655; IDA PMID:7594533

Further genes annotated to more specific terms (19):
- DCSTAMP (dendrocyte expressed seven transmembrane protein)
- GATA3 (GATA binding protein 3)
- IL13RA1 (interleukin 13 receptor subunit alpha 1)
- IL20RA (interleukin 20 receptor subunit alpha)
- IL20RB (interleukin 20 receptor subunit beta)
- IL22RA1 (interleukin 22 receptor subunit alpha 1)
- IL24 (interleukin 24)
- IL2RG (interleukin 2 receptor subunit gamma)
- IL4 (interleukin 4)
- IL4R (interleukin 4 receptor)
- JAK1 (Janus kinase 1)
- LEF1 (lymphoid enhancer binding factor 1)
- RUFY4 (RUN and FYVE domain containing 4)
- SHPK (sedoheptulokinase)
- STAT5A (signal transducer and activator of transcription 5A)
- STAT6 (signal transducer and activator of transcription 6)
- TCF7 (transcription factor 7)
- XBP1 (X-box binding protein 1)
- XCL1 (X-C motif chemokine ligand 1)

GO term: response to interleukin-4
Any process that results in a change in state or activity of a cell or an organism (in terms of movement, secretion, enzyme production, gene expression, etc.) as a result of an interleukin-4 stimulus.
Identifier: GO:0070670
Synonyms: response to IL-4
Parent terms: is a response to cytokine
Child terms with annotated genes: cellular response to interleukin-4 (21)
